Structure: MSaaaapp
Species: Caenorhabditis elegans
Database: Alliance of Genome Resources curated wild-type expression
Description: embryonic cell
Identifier: WBbt:0006595
Parent terms: is a embryonic cell

Genes expressed here (4):
- egl-18 (Putative transcription factor egl-18): (Nematoda Life Stage, in situ reporter) PMID:11532911
- elt-6 (Transcription factor elt-6): (Nematoda Life Stage, in situ reporter) PMID:11532911
- hlh-1 (Myoblast determination protein 1 homolog): (Nematoda Life Stage, in situ reporter) PMID:28238659
- anmt-2 (Nicotinamide N-methyltransferase): (Nematoda Life Stage, in situ reporter) PMID:11997343
